# ITK

Organism: Homo sapiens
Source: miEAA, miRTarBase mature

microRNAs (10):
- hsa-miR-3183
- hsa-miR-3074-3p
- hsa-miR-155-5p
- hsa-miR-21-3p
- hsa-miR-122b-3p
- hsa-miR-6083
- hsa-miR-7111-3p
- hsa-miR-6769b-3p
- hsa-miR-5196-3p
- hsa-miR-4723-3p
